# Staphylococcal Infections

Organism: Homo sapiens
Source: Harmonizome dataset HuGE Navigator Gene-Phenotype Associations
Set type: phenotype
Association: gene-phenotype associations by automated GWAS curation
Measurement: genetic association by text-mining

Genes (20):
TLR4 HLA-DRB1 MBL2 HLA-DQB1 TNF CRP CFH VDR FCN2 LBP CFTR IFNG FCGR2A IL4 DEFB1 TLR2 IL1RN CDON ITGB3 DEFB103B
